# RANBP1

Organism: Homo sapiens
Source: Enrichr library huMAP
Set type: proteins that physically interact with the named protein or belong to its complex
Resource: http://proteincomplexes.org/

Genes (12):
CCDC22, CCDC93, COMMD1, COMMD10, COMMD2, COMMD4, COMMD5, COMMD8, DENND10, RANBP3L, VPS26C, VPS35L
